Compound: Emtricitabine
Species: Homo sapiens
Database: DSigDB
Evidence: approved drug, PubChem bioassay activity

Targets (5):
- ABCC1 (ATP binding cassette subfamily C member 1 (ABCC1 blood group))
- ABCC2 (ATP binding cassette subfamily C member 2)
- ABCC3 (ATP binding cassette subfamily C member 3)
- PLCB3 (phospholipase C beta 3)
- PLCG1 (phospholipase C gamma 1)
